Organism: Homo sapiens
Source: GenCC gene-disease validity submissions

Genes (1):
- UBAP1 (ubiquitin associated protein 1): strong (autosomal dominant, Ambry Genetics); strong (autosomal dominant, Illumina) PMID:30929741 PMID:31203368; strong (autosomal dominant, Labcorp Genetics (formerly Invitae)) PMID:30929741 PMID:31203368; strong (autosomal dominant, PanelApp Australia) PMID:31203368 PMID:31696996; 1 more

Disease: spastic paraplegia 80, autosomal dominant
Identifier: MONDO:0032737
